# primary bacterial infectious disease

Organism: Caenorhabditis elegans
Source: Alliance of Genome Resources disease annotations
Evidence codes: IEA electronic annotation

A bacterial infectious disease that results in infection by bacteria as a result of their presence or activity within the normal, healthy host, and their intrinsic virulence is, in part, a necessary consequence of their need to reproduce and spread.

Associated genes (12):
- bli-3 (Dual oxidase 1): implicated via orthology, IEA based on Duox (Dme)
- duox-2 (NAD(P)H oxidase (H2O2-forming)): implicated via orthology, IEA based on Duox (Dme)
- grd-1 (Ground-like domain-containing protein): implicated via orthology, IEA based on hh (Dme)
- grd-11 (GRounDhog (hedgehog-like family)): implicated via orthology, IEA based on hh (Dme)
- grd-2 (Ground-like domain-containing protein): implicated via orthology, IEA based on hh (Dme)
- hog-1 (HintN domain-containing protein): implicated via orthology, IEA based on hh (Dme)
- tra-1 (Sex-determining transformer protein 1): implicated via orthology, IEA based on ci (Dme)
- wrt-1 (Warthog protein 1 N-product): implicated via orthology, IEA based on hh (Dme)
- wrt-4 (Warthog protein 4 N-product): implicated via orthology, IEA based on hh (Dme)
- wrt-6 (Warthog protein 6 N-product): implicated via orthology, IEA based on hh (Dme)
- wrt-7 (Warthog protein 1): implicated via orthology, IEA based on hh (Dme)
- wrt-8 (Warthog protein 8 N-product): implicated via orthology, IEA based on hh (Dme)

Further genes annotated to more specific terms (102):
- ace-1 (Acetylcholinesterase 1)
- ace-2 (Carboxylic ester hydrolase)
- ace-3 (Carboxylic ester hydrolase)
- ace-4 (Carboxylic ester hydrolase)
- adah-1 (adenosine deaminase)
- akt-1 (Serine/threonine-protein kinase akt-1)
- akt-2 (Serine/threonine-protein kinase akt-2)
- C04F12.8 (Protein-tyrosine-phosphatase)
- C05C9.1 (BPI2 domain-containing protein)
- C06E8.5 (Lipid-binding serum glycoprotein C-terminal domain-containing protein)
- C06G1.1 (Lipid-binding serum glycoprotein C-terminal domain-containing protein)
- C53D5.5 (Gamma-glutamyltranspeptidase 1)
- C55C3.1 (BPI2 domain-containing protein)
- cht-1 (putative endochitinase)
- clec-224 (C-type lectin domain-containing protein)
- col-48 (Nematode cuticle collagen N-terminal domain-containing protein)
- cyp-23A1 (CYtochrome P450 family)
- cyp-33A1 (CYtochrome P450 family)
- cyp-33B1 (CYtochrome P450 family)
- cyp-33C1 (CYtochrome P450 family)
- cyp-33C11 (CYtochrome P450 family)
- cyp-33C12 (CYtochrome P450 family)
- cyp-33C2 (CYtochrome P450 family)
- cyp-33C3 (CYtochrome P450 family)
- cyp-33C4 (CYtochrome P450 family)
- cyp-33C5 (CYtochrome P450 family)
- cyp-33C6 (CYtochrome P450 family)
- cyp-33C7 (CYtochrome P450 family)
- cyp-33C8 (CYtochrome P450 family)
- cyp-33C9 (CYtochrome P450 family)
- cyp-33D1 (CYtochrome P450 family)
- cyp-33D3 (CYtochrome P450 family)
- cyp-33E1 (CYtochrome P450 family)
- cyp-33E2 (CYtochrome P450 family)
- cyp-34A1 (CYtochrome P450 family)
- cyp-34A10 (CYtochrome P450 family)
- cyp-34A2 (CYtochrome P450 family)
- cyp-34A5 (CYtochrome P450 family)
- cyp-34A6 (CYtochrome P450 family)
- cyp-34A7 (CYtochrome P450 family)
- cyp-34A8 (CYtochrome P450 family)
- cyp-34A9 (CYtochrome P450 family)
- cyp-35A1 (CYtochrome P450 family)
- cyp-35A2 (CYtochrome P450 family)
- cyp-35A3 (CYtochrome P450 family)
- cyp-35A4 (CYtochrome P450 family)
- cyp-35A5 (CYtochrome P450 family)
- cyp-35B1 (CYtochrome P450 family)
- cyp-35B2 (CYtochrome P450 family)
- cyp-35B3 (CYtochrome P450 family)
- cyp-35C1 (CYtochrome P450 family)
- cyp-35D1 (putative cytochrome P450 cyp-35D1)
- cyp-36A1 (putative cytochrome P450 CYP36A1)
- cyp-44A1 (putative cytochrome P450 CYP44)
- dach-1 (CYtochrome P450 family)
- daf-12 (Nuclear hormone receptor HR3;Nuclear hormone receptor family member daf-12)
- dpy-10 (Cuticle collagen dpy-10)
- F01G10.10 (BPI2 domain-containing protein)
- F25D1.3 (Interleukin-17)
- F26A3.4 (Protein-tyrosine-phosphatase)
- gst-10 (Glutathione S-transferase P 10;glutathione transferase)
- gst-23 (Glutathione S-transferase)
- H14N18.4 (Gamma-glutamyltranspeptidase 1)
- haf-7 (HAlF transporter (PGP related))
- haf-8 (HAlF transporter (PGP related))
- jun-1 (BZIP domain-containing protein;Transcription factor jun-1)
- K03B8.6 (uncharacterized protein)
- let-23 (Receptor tyrosine-protein kinase let-23;receptor protein-tyrosine kinase)
- mif-1 (L-dopachrome isomerase)
- nhr-23 (Nuclear hormone receptor family member nhr-23)
- nhr-48 (Nuclear hormone receptor family member nhr-48;Nuclear receptor domain-containing protein)
- pde-4 (Phosphodiesterase;putative 3',5'-cyclic-AMP phosphodiesterase pde-4)
- pgp-1 (Multidrug resistance protein pgp-1)
- pgp-12 (P-GlycoProtein related)
- pgp-14 (P-glycoprotein 14)
- pgp-2 (ABC-type xenobiotic transporter)
- pgp-3 (Multidrug resistance protein pgp-3)
- pgp-4 (P-GlycoProtein related)
- pgp-5 (P-GlycoProtein related)
- pgp-6 (P-GlycoProtein related)
- pgp-7 (P-GlycoProtein related)
- pgp-8 (P-GlycoProtein related)
- pgp-9 (P-GlycoProtein related)
- pik-1 (Pelle-like serine/threonine-protein kinase pik-1)
- ptpn-22 (Protein-tyrosine-phosphatase)
- scav-1 (SCAVenger receptor (CD36 family) related)
- scav-2 (SCAVenger receptor (CD36 family) related)
- scav-3 (Sensory neuron membrane protein 2)
- scav-4 (SCAVenger receptor (CD36 family) related)
- scav-5 (SCAVenger receptor (CD36 family) related)
- scav-6 (SCAVenger receptor (CD36 family) related)
- skn-1 (BZIP domain-containing protein;Protein skinhead-1)
- sknr-1 (BZIP domain-containing protein)
- smf-1 (NRAMP-like transporter smf-1)
- smf-2 (NRAMP-like transporter smf-2)
- smf-3 (NRAMP-like transporter smf-3)
- sta-1 (Signal transducer and activator of transcription 1)
- T03D8.6 (Gamma-glutamyltransferase;Gamma-glutamyltranspeptidase 1)
- T04A8.7 (1,4-alpha-glucan branching enzyme)
- T19C3.5 (LBP/BPI/CETP family protein)
- Y7A9A.1 (Gamma-glutamyltranspeptidase 1)
- ZC513.2 (Lipid-binding serum glycoprotein C-terminal domain-containing protein)

Identifier: DOID:0050338
Synonyms: primary bacterial infectious diseases
Parent terms: is a bacterial infectious disease
Child terms with annotated genes: Buruli ulcer disease (3); leprosy (11); legionellosis (1); brucellosis (1); Q fever (1); cholera (2); leptospirosis (5); Mycobacterium avium complex disease (2); tuberculosis (93); melioidosis (1)
